Organism: Drosophila melanogaster
Source: GTRD 18.06 (part 1 of 2)
Method: at least one ChIP-seq meta-cluster of the factor in the promoter, -1000 to +100 bp from the transcription start site

Bound genes (5250):
128up, 14-3-3epsilon, 14-3-3zeta, 140up, 5PtaseI, a, a10, Abca3, Abcd3, abd-A, Abl, Abp1, abs, Ac13E, Ac76E, Ac78C, Acat2, Acbp1, AcCoAS, Ace, achi, Ack, Ack-like, Acn, ACOX1,
Acox57D-p, Acsl, Act42A, Act5C, Actbeta, Actn, Actn3, Acyp, Ada, Ada2a, Adar, Adgf-A, Adgf-A2, AdipoR, Adk2, Adk3, adp, Adsl, Adss, Aduk, Ae2, Afg3l2, aft, Afti, AGO1,
AGO2, Agpat1, Agpat2, Agpat4, Agps, agt, Ahcy, AhcyL2, AIF, AIMP1, AIMP2, Ak2, Ak3, Ak6, Akap200, Akt, Aladin, AlaRS-m, Ald1, Aldh, Aldh7A1, Alg-2, Alg1, Alg11, Alg14,
Alg2, Alh, alien, Alp1, Alp12, alph, alpha-Catr, alpha-Est1, alpha-Est10, alpha-Est7, alpha-Est8, alpha-Est9, alpha-Man-Ia, alpha-Man-Ib, alpha-Man-IIb, alpha4GT1, alphaCOP, alphaSnap, alphaTub84B, alphaTub84D, alt, amon, AMPdeam, Amph, AMPKalpha,
amrt, Amun, amx, ana1, ana2, ana3, anne, anox, Anp, Antp, AnxB10, AnxB11, AnxB9, aop, aos, Aos1, AOX1, AOX3, ap, AP-1-2beta, AP-1gamma, AP-1sigma, AP-2alpha, Apc, ApepP,
aph-1, aPKC, Apl, apolpp, app, APP-BP1, Appl, Aps, apt, Apt1, Aptx, aralar1, Arc42, Arf1, ArfGAP1, Arfrp1, Argk2, Arglu1, ArgRS, ari-1, Arl1, Arl4, Arl8, arm, armi,
Arms, Arp3, Arp5, Arp6, Arp8, Arpc1, Arpc2, Ars2, Art1, Art3, Art4, Art7, Art8, Arts, aru, Asap, Asator, Asciz, asf1, ash1, ash2, Ask1, asl, AsnRS-m, AsnS,
asp, Asph, AspRS, asrij, asRNA:CR43243, asRNA:CR43257, asRNA:CR43425, asRNA:CR43467, asRNA:CR43469, asRNA:CR43470, asRNA:CR43629, asRNA:CR43683, asRNA:CR43864, asRNA:CR43889, asRNA:CR43898, asRNA:CR43916, asRNA:CR43933, asRNA:CR43957, asRNA:CR43964, asRNA:CR44047, asRNA:CR44053, asRNA:CR44095, asRNA:CR44114, asRNA:CR44169, asRNA:CR44293,
asRNA:CR44321, asRNA:CR44367, asRNA:CR44368, asRNA:CR44375, asRNA:CR44381, asRNA:CR44382, asRNA:CR44390, asRNA:CR44429, asRNA:CR44431, asRNA:CR44512, asRNA:CR44653, asRNA:CR44807, asRNA:CR44843, asRNA:CR44850, asRNA:CR44866, asRNA:CR44872, asRNA:CR44892, asRNA:CR44960, asRNA:CR44962, asRNA:CR44969, asRNA:CR44982, asRNA:CR44992, asRNA:CR44996, asRNA:CR45009, asRNA:CR45108,
asRNA:CR45132, asRNA:CR45134, asRNA:CR45139, asRNA:CR45140, asRNA:CR45162, asRNA:CR45175, asRNA:CR45264, asRNA:CR45281, asRNA:CR45330, asRNA:CR45367, asRNA:CR45479, asRNA:CR45481, asRNA:CR45518, asRNA:CR45623, asRNA:CR45714, asRNA:CR45804, asRNA:CR45865, asRNA:CR45868, asRNA:CR45873, asRNA:CR45874, asRNA:CR45891, asRNA:CR45895, asRNA:CR45908, asRNA:CR45912, asRNA:CR45925,
asRNA:CR45928, asRNA:CR45929, asRNA:CR45960, asRNA:CR46005, asRNA:CR46029, asRNA:CR46048, asRNA:CR46070, asRNA:CR46082, asRNA:CR46093, asRNA:CR46104, asRNA:CR46262, ast, AstC, Asx, Atac1, Atat, Ate1, Atet, Atf3, Atf6, Atg12, Atg13, Atg14, Atg16, Atg17,
Atg18b, Atg2, Atg3, Atg4b, Atg6, Atg7, Atg8a, atl, Atox1, ATP8A, ATP8B, Atpalpha, ATPCL, ATPsynB, ATPsynbeta, ATPsynC, ATPsynD, ATPsyndelta, ATPsynE, ATPsynF, ATPsyngamma, ATPsynO, AttD, Atu, Atx2,
Atxn7, aurA, aus, Aven, awd, Axn, axo, Axs, Axud1, az2, bab2, babo, Bacc, bai, Baldspot, bam, Bap111, Bap60, bark, barr, baz, bbc, Bbd, bbg, bbx,
bc10, BCAS2, Bcat, bcd, BckdhB, BCL7-like, bcn92, bdg, Bdp1, bdwf, be, beag, beat-Ia, Bem46, ben, Bet3, beta'COP, beta-PheRS, beta3GalTII, beta4GalNAcTA, betaggt-I, betaGlu, betaTub56D, betaTub97EF, bgcn,
bi, bib, bic, BicC, Bicra, Bin1, bin3, bip1, Bka, Blos2, Blos3, Blos4, blot, blow, blp, blw, bmm, BNIP3, bnl, boca, BOD1, boi, bol, bon, BORCS5,
BORCS6, BORCS7, borr, botv, bowl, BoYb, br, Br140, brat, Brca2, Brd8, Bre1, Brf, brk, brm, Brms1, Bro, Brr2, bru2, brun, brv3, brwl, bs, bsf, Bsg,
bsk, BTBD9, BtbVII, btd, BthD, Btk, btn, Btnd, btz, Bub1, BubR1, Buffy, bug, Bug22, BuGZ, bun, bves, bwa, Bx, Bx42, by, bys, c(2)M, c11.1, c12.1,
c12.2, C15, C3G, cact, cactin, cad, Cad87A, CadN, Caf1-105, Caf1-180, Caf1-55, CAH2, CAH3, CAHbeta, CalpA, CalpC, Calr, caly, Cam, CaMKII, cana, CanB, CAP, Cap-G, Caper,
caps, capu, car, Cat, cathD, caup, cav, caz, cbc, Cbp20, Cbp80, Cbs, Ccdc114, Ccdc58, Ccdc85, Ccm3, CCT2, CCT3, CCT7, CCT8, Ccz1, CD98hc, Cdc16, Cdc27, Cdc37,
Cdep, cdi, cDIP, Cdk12, Cdk2, CDK2AP1, Cdk4, Cdk5alpha, Cdk7, Ced-12, ced-6, CenB1A, CenG1A, Cep97, cert, cerv, Cfp1, Cftr, cg, CG10026, CG10038, CG10055, CG10062, CG10077, CG10098,
CG10139, CG10151, CG10165, CG10194, CG10205, CG10214, CG10232, CG1024, CG10283, CG10286, CG10324, CG10332, CG10333, CG10336, CG10337, CG10340, CG10341, CG10343, CG10348, CG10375, CG10376, CG10413, CG10428, CG10431, CG10433,
CG10435, CG10444, CG10445, CG10462, CG10466, CG10470, CG10512, CG10516, CG10543, CG10555, CG10565, CG10581, CG10584, CG10600, CG10602, CG10628, CG10631, CG10638, CG10660, CG10674, CG10681, CG10731, CG1074, CG10747, CG10809,
CG10866, CG10874, CG10898, CG10903, CG10904, CG1092, CG10927, CG10947, CG10948, CG10949, CG10958, CG10959, CG10962, CG10984, CG11034, CG11044, CG11076, CG11109, CG11110, CG11122, CG11127, CG11141, CG11145, CG11151, CG11168,
CG11170, CG11180, CG11247, CG11263, CG11267, CG11357, CG11360, CG11362, CG11367, CG11403, CG11409, CG1142, CG11444, CG11454, CG11456, CG1146, CG11523, CG11537, CG11563, CG11583, CG11586, CG11590, CG11593, CG11596, CG11597,
CG11601, CG11608, CG1161, CG11617, CG11638, CG11655, CG11658, CG11679, CG11686, CG11695, CG11699, CG11710, CG11714, CG1172, CG11722, CG11723, CG11737, CG11755, CG11756, CG11777, CG11788, CG11791, CG11807, CG11808, CG11825,
CG11857, CG11882, CG11885, CG11899, CG11961, CG11964, CG11970, CG11975, CG11980, CG11983, CG11999, CG12010, CG12012, CG12024, CG12054, CG12075, CG12093, CG12096, CG12104, CG12106, CG12107, CG12118, CG12121, CG12128, CG12129,
CG12134, CG12155, CG12159, CG12171, CG12177, CG12194, CG12206, CG12224, CG12236, CG12237, CG12241, CG12290, CG12301, CG12321, CG12375, CG1239, CG12395, CG12398, CG12402, CG12446, CG12520, CG12535, CG12541, CG12560, CG12567,
CG12576, CG12605, CG12608, CG12617, CG12643, CG12698, CG1271, CG12713, CG12725, CG12728, CG12730, CG12746, CG12766, CG12768, CG12783, CG12828, CG12849, CG12851, CG12863, CG12868, CG12877, CG12895, CG12896, CG12935, CG12974,
CG12986, CG13004, CG1307, CG13078, CG13086, CG1309, CG13096, CG13117, CG13151, CG1317, CG13192, CG13204, CG13220, CG13248, CG13250, CG13252, CG13315, CG13319, CG13326, CG13334, CG13339, CG13380, CG13384, CG13390, CG13392,
CG13398, CG13430, CG1344, CG13482, CG13484, CG13501, CG13506, CG13531, CG13551, CG13566, CG13585, CG13599, CG1360, CG13601, CG13603, CG13609, CG13623, CG13631, CG13654, CG13667, CG13671, CG13689, CG13692, CG13707, CG1371,
CG13748, CG13751, CG13766, CG13775, CG13850, CG13868, CG13887, CG13893, CG13896, CG13901, CG13907, CG13912, CG13917, CG13919, CG13933, CG13949, CG13970, CG13982, CG13994, CG14043, CG14053, CG1407, CG14074, CG14079, CG14085,
CG14100, CG14130, CG14132, CG14135, CG14160, CG14186, CG14196, CG14207, CG14220, CG14230, CG14232, CG14244, CG14252, CG14253, CG14280, CG14292, CG14309, CG14322, CG14339, CG14341, CG1440, CG14408, CG14411, CG14414, CG14434,
CG14435, CG14443, CG14450, CG14464, CG14502, CG14543, CG14561, CG14605, CG14609, CG14610, CG14615, CG14629, CG1463, CG14641, CG14645, CG14646, CG14647, CG14650, CG14657, CG14667, CG14671, CG1468, CG14695, CG14710, CG14711,
CG14712, CG14715, CG14757, CG14762, CG14764, CG14767, CG14770, CG14795, CG14803, CG14805, CG14817, CG14818, CG14856, CG14857, CG1486, CG14860, CG14864, CG14903, CG14907, CG1492, CG14965, CG14968, CG14969, CG14971, CG14985,
CG14990, CG14995, CG15011, CG15025, CG15040, CG15042, CG15047, CG15073, CG15082, CG15083, CG15093, CG15097, CG15098, CG15107, CG15111, CG15117, CG15118, CG15120, CG15160, CG15199, CG15202, CG15208, CG15209, CG15211, CG15213,
CG15233, CG15237, CG15279, CG15347, CG15356, CG15362, CG15365, CG15390, CG1542, CG15435, CG1544, CG15443, CG15445, CG15456, CG15484, CG15514, CG15517, CG15528, CG15529, CG15533, CG15561, CG15653, CG1571, CG15715, CG15717,
CG15739, CG15747, CG15771, CG1578, CG15784, CG15812, CG15814, CG1582, CG15820, CG15861, CG15877, CG15891, CG15908, CG15909, CG15914, CG15922, CG15930, CG1598, CG1602, CG1607, CG1628, CG1632, CG1635, CG1637, CG1640,
CG1648, CG1663, CG16700, CG1671, CG16711, CG16717, CG16721, CG1677, CG16787, CG16820, CG16888, CG16903, CG16953, CG16972, CG16989, CG17002, CG17019, CG17059, CG17065, CG17068, CG17078, CG17110, CG17127, CG17186, CG17202,
CG17207, CG17224, CG17233, CG17249, CG17261, CG17264, CG17266, CG17292, CG17294, CG17327, CG17328, CG17364, CG1737, CG17486, CG17490, CG17493, CG17528, CG17544, CG17562, CG17568, CG17570, CG17574, CG17597, CG17598, CG17600,
CG17625, CG1764, CG17646, CG17652, CG17660, CG17681, CG17683, CG17726, CG17746, CG17754, CG17760, CG17768, CG17776, CG17778, CG17834, CG17841, CG1785, CG17855, CG17883, CG17896, CG17928, CG17977, CG17985, CG18004, CG18011,
CG18081, CG18094, CG1812, CG18135, CG18170, CG1824, CG18249, CG18259, CG1827, CG18278, CG18324, CG1835, CG18418, CG1847, CG18476, CG18508, CG18528, CG18540, CG18547, CG18549, CG18596, CG18659, CG18661, CG18731, CG18747,
CG18749, CG18766, CG18809, CG1907, CG1910, CG1943, CG1946, CG1951, CG1998, CG2003, CG2004, CG2006, CG2017, CG2059, CG2061, CG2065, CG2082, CG2126, CG2162, CG2182, CG2211, CG2218, CG2225, CG2246, CG2310,
CG2321, CG2444, CG2540, CG2608, CG2614, CG2641, CG2656, CG2685, CG2691, CG2694, CG2698, CG2701, CG2747, CG2765, CG2790, CG2811, CG2818, CG2852, CG2865, CG2887, CG2906, CG2921, CG2924, CG2930, CG2961,
CG2972, CG2991, CG2993, CG30001, CG30010, CG30020, CG30059, CG30065, CG3009, CG30091, CG30096, CG30099, CG30103, CG30105, CG30120, CG30122, CG30154, CG30156, CG30159, CG30183, CG3021, CG30324, CG30344, CG30349, CG3036,
CG30377, CG30379, CG3038, CG30380, CG30383, CG30389, CG30392, CG30394, CG3040, CG3045, CG30466, CG30491, CG30496, CG3065, CG3071, CG3085, CG3091, CG31021, CG31038, CG3104, CG31064, CG3107, CG31075, CG31098, CG31100,
CG31106, CG31122, CG31125, CG31126, CG31140, CG31141, CG31145, CG31156, CG31211, CG31220, CG31223, CG31229, CG31259, CG31278, CG31279, CG31287, CG31301, CG31337, CG31344, CG31407, CG31441, CG3149, CG31493, CG31495, CG31522,
CG31538, CG31612, CG31626, CG3163, CG31633, CG31635, CG31637, CG3165, CG31650, CG31674, CG31678, CG3168, CG31705, CG31710, CG31717, CG31729, CG31735, CG31751, CG31759, CG3176, CG31789, CG31798, CG31800, CG31807, CG31875,
CG31886, CG31898, CG31915, CG31955, CG31957, CG31974, CG32022, CG32066, CG32069, CG32095, CG32104, CG32107, CG32112, CG32115, CG32176, CG32182, CG32195, CG32196, CG32198, CG32202, CG32221, CG3224, CG32243, CG32259, CG32264,
CG32280, CG32301, CG32313, CG32365, CG32369, CG32407, CG32409, CG32425, CG32436, CG32473, CG32485, CG32486, CG3251, CG32512, CG3253, CG32533, CG32547, CG32554, CG32573, CG32576, CG32579, CG32590, CG32599, CG32638, CG32639,
CG32679, CG32720, CG32767, CG3277, CG32772, CG32795, CG3281, CG32813, CG32814, CG32817, CG32856, CG32982, CG33017, CG33062, CG33080, CG3309, CG33095, CG33096, CG33116, CG33155, CG33169, CG33170, CG33177, CG33203, CG33272,
CG3337, CG33453, CG33465, CG33474, CG33494, CG3356, CG3358, CG33635, CG33647, CG33672, CG33679, CG3368, CG33695, CG33722, CG33791, CG33792, CG3386, CG33914, CG33932, CG33941, CG33947, CG3397, CG33981, CG33995, CG34001,
CG34005, CG3402, CG34021, CG34033, CG34039, CG34054, CG3407, CG3408, CG34116, CG34126, CG34133, CG34136, CG34140, CG34150, CG34159, CG34163, CG34164, CG34174, CG34183, CG34193, CG34195, CG3420, CG34200, CG34203, CG34228,
CG34229, CG34231, CG34253, CG34288, CG34293, CG34299, CG3430, CG34308, CG34310, CG34330, CG34334, CG34345, CG34347, CG34348, CG34353, CG3436, CG34370, CG34376, CG34386, CG34404, CG34408, CG34417, CG34437, CG34459, CG3448,
CG3529, CG3548, CG3552, CG3556, CG3587, CG3594, CG3597, CG3609, CG3610, CG3618, CG3626, CG3632, CG3638, CG3651, CG3652, CG3698, CG3699, CG3704, CG3719, CG3732, CG3735, CG3764, CG3770, CG3788, CG3792,
CG3803, CG3808, CG3815, CG3829, CG3847, CG3857, CG3860, CG3862, CG3902, CG3907, CG3909, CG3918, CG3919, CG3961, CG40006, CG40045, CG40191, CG4022, CG40228, CG4036, CG4041, CG4049, CG4074, CG4080, CG4098,
CG41099, CG41128, CG4119, CG4174, CG4186, CG4199, CG4210, CG42238, CG42239, CG42258, CG42260, CG42268, CG42271, CG4230, CG42304, CG42307, CG42324, CG42327, CG42331, CG42336, CG42340, CG42360, CG42361, CG42362, CG42363,
CG42365, CG42379, CG4238, CG42380, CG42381, CG42391, CG42394, CG42395, CG42488, CG42496, CG42497, CG42507, CG42512, CG42516, CG42518, CG42526, CG42535, CG42542, CG42553, CG42557, CG42558, CG42561, CG4259, CG42613, CG42637,
CG42663, CG42671, CG42676, CG42680, CG42694, CG42697, CG42699, CG42709, CG42714, CG42724, CG42741, CG42788, CG42806, CG4281, CG4282, CG42832, CG42837, CG4291, CG4293, CG4297, CG4301, CG43062, CG43069, CG43072, CG43074,
CG43124, CG43165, CG4318, CG43191, CG43229, CG43248, CG43273, CG43293, CG4332, CG43341, CG43345, CG43346, CG4338, CG4364, CG43658, CG43736, CG43739, CG43783, CG43796, CG43844, CG44000, CG44001, CG44040, CG44094, CG44194,
CG4424, CG44242, CG44286, CG4440, CG44774, CG4496, CG4502, CG45060, CG45084, CG45085, CG45086, CG45087, CG45089, CG45092, CG45100, CG45218, CG4537, CG45428, CG4553, CG4558, CG4565, CG4592, CG4596, CG4598, CG4611,
CG4612, CG4619, CG46280, CG46281, CG4630, CG46303, CG46306, CG46309, CG46310, CG46311, CG46314, CG46315, CG46319, CG46321, CG4645, CG4658, CG4676, CG4678, CG4686, CG4707, CG4730, CG4733, CG4751, CG4766, CG4789,
CG4820, CG4822, CG4853, CG4854, CG4860, CG4887, CG4896, CG4911, CG4927, CG4942, CG4949, CG4970, CG4972, CG4975, CG4984, CG4991, CG4995, CG5003, CG5004, CG5013, CG5039, CG5068, CG5080, CG5087, CG5098,
CG5114, CG5116, CG5131, CG5149, CG5180, CG5191, CG5196, CG5199, CG5235, CG5254, CG5273, CG5290, CG5323, CG5327, CG5359, CG5381, CG5439, CG5455, CG5478, CG5498, CG5510, CG5535, CG5541, CG5555, CG5569,
CG5577, CG5611, CG5645, CG5664, CG5674, CG5676, CG5704, CG5707, CG5742, CG5746, CG5757, CG5767, CG5787, CG5805, CG5808, CG5815, CG5823, CG5846, CG5861, CG5877, CG5885, CG5888, CG5934, CG5938, CG5946,
CG5953, CG5958, CG5986, CG5989, CG6006, CG6023, CG6028, CG6040, CG6051, CG6073, CG6094, CG6106, CG6126, CG6163, CG6171, CG6178, CG6180, CG6195, CG6204, CG6236, CG6254, CG6276, CG6282, CG6287, CG6293,
CG6294, CG6299, CG6310, CG6321, CG6324, CG6329, CG6333, CG6345, CG6418, CG6420, CG6424, CG6425, CG6426, CG6428, CG6454, CG6465, CG6470, CG6511, CG6550, CG6565, CG6574, CG6621, CG6650, CG6654, CG6656,
CG6664, CG6683, CG6685, CG6686, CG6693, CG6695, CG6700, CG6707, CG6724, CG6726, CG6761, CG6766, CG6769, CG6770, CG6785, CG6788, CG6791, CG6805, CG6833, CG6845, CG6878, CG6885, CG6891, CG6908, CG6923,
CG6928, CG6966, CG6983, CG7006, CG7011, CG7029, CG7049, CG7065, CG7071, CG7083, CG7099, CG7120, CG7130, CG7133, CG7139, CG7148, CG7149, CG7156, CG7166, CG7168, CG7182, CG7183, CG7208, CG7215, CG7218,
CG7220, CG7227, CG7246, CG7255, CG7272, CG7304, CG7322, CG7368, CG7369, CG7370, CG7376, CG7379, CG7386, CG7430, CG7457, CG7458, CG7460, CG7484, CG7488, CG7509, CG7518, CG7523, CG7530, CG7544, CG7546,
CG7565, CG7600, CG7601, CG7639, CG7646, CG7650, CG7655, CG7656, CG7668, CG7692, CG7694, CG7707, CG7728, CG7730, CG7737, CG7739, CG7741, CG7744, CG7772, CG7785, CG7789, CG7791, CG7806, CG7810, CG7824,
CG7872, CG7878, CG7881, CG7900, CG7920, CG7963, CG7974, CG7985, CG7987, CG7988, CG7991, CG8010, CG8026, CG8032, CG8034, CG8036, CG8043, CG8051, CG8060, CG8066, CG8067, CG8079, CG8089, CG8093, CG8097,
CG8112, CG8142, CG8149, CG8152, CG8155, CG8159, CG8173, CG8176, CG8187, CG8188, CG8195, CG8202, CG8204, CG8206, CG8230, CG8249, CG8298, CG8306, CG8314, CG8319, CG8320, CG8321, CG8323, CG8326, CG8360,
CG8366, CG8372, CG8388, CG8389, CG8414, CG8419, CG8420, CG8435, CG8441, CG8460, CG8468, CG8475, CG8490, CG8500, CG8501, CG8526, CG8531, CG8545, CG8547, CG8568, CG8578, CG8613, CG8617, CG8620, CG8635,
CG8642, CG8661, CG8668, CG8671, CG8673, CG8675, CG8677, CG8679, CG8728, CG8765, CG8777, CG8778, CG8788, CG8837, CG8839, CG8841, CG8861, CG8892, CG8924, CG8927, CG8929, CG8950, CG8993, CG9003, CG9008,
CG9030, CG9062, CG9084, CG9098, CG9114, CG9132, CG9154, CG9175, CG9184, CG9215, CG9300, CG9302, CG9304, CG9328, CG9331, CG9338, CG9344, CG9346, CG9360, CG9380, CG9391, CG9393, CG9399, CG9410, CG9426,
CG9427, CG9467, CG9485, CG9515, CG9536, CG9541, CG9547, CG9577, CG9586, CG9588, CG9609, CG9626, CG9636, CG9641, CG9643, CG9646, CG9663, CG9667, CG9674, CG9706, CG9743, CG9752, CG9775, CG9776, CG9784,
CG9801, CG9837, CG9839, CG9849, CG9853, CG9890, CG9902, CG9915, CG9917, CG9920, CG9921, CG9948, CG9951, CG9986, Charon, chas, chb, Chchd2, Chd1, Chd3, Chd64, CheA56a, CheB93b, cher, CHES-1-like,
Chi, chic, chico, chif, chinmo, chk, CHKov1, CHKov2, CHMP2B, chn, Chrac-16, chrb, Chro, Chsy, Cht11, ci, CIA30, Ciao1, CIAPIN1, cid, cindr, Cip4, Cipc, Cirl, Cisd2,
ck, CkIalpha, CkIIbeta, ckn, Cks30A, Clamp, Claspin, Clc, ClC-a, ClC-b, ClC-c, CLIP-190, Clp, ClpP, CLS, clu, cmet, Cmpk, cN-IIIB, Cnb, CNBP, cnc, CNMa, cnn, Cnot4,
Cnx99A, Coa7, Coa8, Cog1, Cog2, Cog7, Col4a1, cold, colt, Con, cona, Cont, conv, Coop, Coprox, Coq2, Coq3, Coq4, Coq6, Coq7, Coq9, Corin, corn, Corp, Cortactin,
corto, cos, Cox17, COX4, COX5A, COX6B, COX7AL, COX7AL2, COX7C, COX8, Cp110, Cp190, cpa, Cpes, Cph, cpo, Cpr, Cpr47Ee, Cpsf160, cpx, CR14033, CR14117, CR15345, CR18166, CR18217,
CR18228, CR18275, CR31032, CR33222, CR40190, CR43105, CR43142, CR43158, CR43240, CR43364, CR43671, CR43687, CR43688, CR43727, CR44383, CR45315, CR45716, CR9337, crc, CrebA, CrebB, Creld, CRIF, Crk, crn,
croc, crol, CROT, crp, Crtc, Csk, CSN1b, CSN3, CSN6, Csp, CstF50, CstF64, csul, csw, ct, cta, CtBP, CTCF, Ctf4, Cth, Ctl2, Ctns, ctp, Ctr1B, ctrip,
CtsB, CtsK1, CtsL1, CtsL4, Ctu1, Ctu2, cu, Cubn2, Cul1, Cul5, Cul6, cutlet, cv-2, cv-d, cwo, CycA, CycB, CycD, CycE, CycT, CycY, Cyfip, CYLD, Cyp1, Cyp12e1,
cyp33, Cyp4d14, Cyp4d2, Cyp4e2, Cyp6a2, Cyp6a22, Cyp6a8, Cyp6d4, Cyp6v1, cype, cyst, Cyt-b5-r, Cyt-c-p, Cyt-c1, D1, D19A, D19B, D2hgdh, DAAM, Daao1, dac, dachs, Dad1, daed, dah,
dally, dap, Dap160, daw, Dbct, dbo, Dbp21E2, Dbp80, dbr, Dci, dco, Dcp-1, DCP1, Dcps, Dcr-2, DCTN4-p62, Ddx1, Deaf1, Debcl, defl, del, deltaCOP, Der-1, Der-2, Dera,
Desat1, Dfd, Dgat2, Dgkepsilon, dgo, Dgp-1, dgrn, dgt2, dgt5, Dh44, Dhc36C, dhd, Dhdds, Dhfr, Dhit, DhpD, Dhpr, Dhps, Dhx15, dia, Diap1, Diap2, Dic1, didum, Diedel,
Dif, dikar, Dip-B, Dip-C, DIP-epsilon, DIP1, DIP2, Dis3, disco, disco-r, Dlc90F, Dlg5, Dlic, Dlish, Dll, dlp, dmGlut, dmpd, dmrt93B, dmt, DnaJ-1, DNAlig1, dnc, dnk, dnr1,
Doa, Doc2, dock, dod, Dolk, dom, dome, dos, Dp, Dp1, dpa, DPCoAC, Dph2, Dph4, Dph5, Dpit47, Dpm3, dpp, DppIII, dpr1, dpr14, dpr18, dpr2, Dpy-30L1, Dr,
Drat, dre4, Dredd, Dref, Drep1, Drep4, Drgx, Drice, drk, drn, Dronc, drongo, drpr, Drsl6, Dscam1, Dsor1, Dsp1, dsx, dtn, Duba, DUBAI, dup, Dus1, Dus3, dUTPase,
dve, dwg, dx, Dyrk2, Dyro, Dys, Dysb, E(bx), E(Pc), e(r), E(spl)m3-HLH, E(spl)mbeta-HLH, E(var)3-9, e(y)2, e(y)3, E23, E2f1, E2f2, E5, ea, Eaf, Eaf6, eag, ear, eas,
east, Eb1, ebd1, ebd2, ebi, ec, Echs1, EcR, Ect3, Edc3, edl, EDTP, eEF1alpha1, eEF1delta, eEF5, eEFSec, Efa6, eff, Efr, Egfrap, egg, Eglp1, Eglp4, egr, Eh,
eIF1, eIF2alpha, eIF2Bbeta, eIF2Bepsilon, eIF2beta, eIF3a, eIF3b, eIF3f1, eIF3h, eIF3m, eIF4E1, eIF4E6, eIF5B, eIF6, Eip63E, Eip74EF, Eip75B, elav, elB, Elba2, elg1, elm, EloB, EloC, Elp2,
Elp3, ema, emb, emc, EMC2B, EMC3, EMC4, EMC5, EMC6, emp, ems, en, ena, enc, EndoA, EndoG, EndoGI, endos, enok, Enoph, Ent1, Ent2, Eo, Epg5, Epp,
Ercc1, eRF1, eRF3, ergic53, erm, Ero1L, ERp44, ERp60, ERR, Es2, esc, escl, Esyt2, Etfb, ETHR, Etl1, Ets21C, Ets96B, Evi5, ewg, ex, Exn, Exo70, Exo84, ey,
eyg, fab1, fabp, faf, Faf2, Fak, FAM21, Fam92, Fancd2, FANCI, Fancl, Fancm, Fas1, Fas2, Fas3, FASN1, Fatp3, fax, FBgn0001981, FBgn0003888, FBgn0004364, FBgn0014002, FBgn0015393, FBgn0021818, FBgn0022772,
FBgn0025683, FBgn0025687, FBgn0026370, FBgn0028974, FBgn0028993, FBgn0029899, FBgn0031842, FBgn0032361, FBgn0032906, FBgn0033075, FBgn0033356, FBgn0033465, FBgn0034496, FBgn0035416, FBgn0035707, FBgn0035987, FBgn0036125, FBgn0036999, FBgn0037636, FBgn0037744, FBgn0038341, FBgn0038421, FBgn0039177, FBgn0039450, FBgn0040813,
FBgn0044510, FBgn0050456, FBgn0050497, FBgn0051713, FBgn0052226, FBgn0053199, FBgn0058178, FBgn0082953, FBgn0083984, FBgn0086031, FBgn0086037, FBgn0086081, FBgn0086082, FBgn0259234, FBgn0259700, FBgn0259704, FBgn0259705, FBgn0259979, FBgn0260388, FBgn0260441, FBgn0261014, FBgn0261353, FBgn0261381, FBgn0263039, FBgn0264751,
FBgn0264816, FBgn0265180, FBgn0265189, FBgn0265190, FBgn0265191, FBgn0265193, FBgn0266421, FBgn0266452, FBgn0266526, FBgn0284250, FBgn0285962, fbl, fbp, Fbxo42, Fdh, FeCH, Fem-1, feo, Fer1HCH, Fer2LCH, fh, Fib, Fibp, fidipidine, FIG4,
Fign, Fili, Fim, Fis1, Fit1, Fit2, Fitm, fiz, Fkbp12, Fkbp14, Fkbp39, Fkbp59, fl(2)d, Flacc, Flad1, fliI, fln, Flo1, Flo2, flw, Fmo-1, Fmo-2, fmt, fng, Fnta,
fog, foi, fok, for, foxo, Fpgs1, fra, fray, frc, FRG1, frj, Frl, fru, fry, fs(1)h, fs(1)K10, fs(1)N, fs(1)Yb, fs(2)ltoPP43, fsd, Fsn, ftz-f1, Fuca, FucT6, FucTB,
Fur1, Fur2, fws, fy, fz, fz2, fz3, fzo, fzr, g, G9a, Gadd45, galectin, Galk, Galphai, Galphao, Galphaq, Galphas, Galt, gammaTub23C, gammaTub37C, GAPcenA, Gapdh2, garz, gas,
GatA, GATAd, GatC, gb, gbb, Gbeta13F, Gbeta76C, Gbs-76A, GCC185, GCC88, gce, GckIII, gcl, Gclm, Gcna, GCS1, GCS2alpha, GCS2beta, Gdap2, GEFmeso, gek, Gel, gem, geminin, Gen,
Gfat2, gfzf, Gga, Ggamma1, ghi, GIIIspla2, GILT1, Gip, gish, Git, Gk2, gkt, GLaz, GlcAT-I, GlcAT-S, GlcT, Gle1, glo, Glo1, glob1, GLS, GluProRS, Glut4EF, GlyRS, GM130,
Gmap, Gmd, Gmer, GMF, Gmppb, GNBP1, GNBP2, GNBP3, Gnf1, Gnmt, Gnptab, goe, gol, Golgin97, Gorab, Gp150, Gp210, Gp93, Gpat4, Gpdh1, GPHR, Gpo1, Gprk1, Gprk2, Gr5a,
Gr61a, Gr94a, Gr97a, Graf, grau, grh, Grip128, Grip71, Grip84, Grip91, grk, GrlHz, grn, grnd, gro, grp, Grp170, Grx3, Gs1, Gs1l, Gs2, GstD1, GstD3, GstD5, GstD9,
GstE1, GstE10, GstE12, GstE13, GstE3, GstE6, GstE7, GstE8, GstO1, GstO3, GstT1, GstT3, GstT4, Gtpx, gudu, Gug, gukh, gus, gw, GXIVsPLA2, Gyc76C, Gyf, gzl, H15, Hacd2

Factor: Ubx (Ultrabithorax)
